Disease: glucose transporter type 1 deficiency syndrome 2
Species: Rattus norvegicus
Database: Rat Genome Database disease ontology annotations
Description: A dystonia characterized by paroxysmal exercise-induced dyskinesia involving transient abnormal involuntary movements in the exercised limbs that has material basis in heterozygous mutation in the SLC2A1 gene on chromosome 1p34.
Identifier: DOID:0090045
Synonyms: childhood-onset GLUT1 deficiency syndrome 2; dystonia 18; DYT18; GLUT1 deficiency syndrome 2; GLUT1DS2; PAROXYSMAL EXERCISE-INDUCED DYSKINESIA WITH OR WITHOUT EPILEPSY AND/OR HEMOLYTIC ANEMIA
Parent terms: is a autosomal dominant disease; is a glucose transporter type 1 deficiency syndrome; is a dystonia
Evidence codes: ISO sequence orthology

Genes annotated directly (2):
- Slc2a1 (solute carrier family 2 member 1): ISO from OMIM; ISO from ClinVar PMID:10227690
- Tbc1d24 (TBC1 domain family, member 24): ISO from ClinVar PMID:25741868
